# Hair

Organism: Mus musculus
Source: miEAA, miRWalk Organs mature

microRNAs (3):
- mmu-miR-15a-5p
- mmu-miR-31-5p
- mmu-miR-96-5p
